Organism: Macaca mulatta
Source: Gene Ontology annotations
Aspect: biological process
Evidence codes: IBA biological aspect of ancestor; IEA electronic annotation; ISS sequence or structural similarity

Genes annotated directly (6):
- GPX1 (glutathione peroxidase 1): involved in, IBA; IEA
- NFE2L2 (NFE2 like bZIP transcription factor 2): involved in, IBA; IEA
- PPARGC1A (PPARG coactivator 1 alpha): involved in, ISS
- PPIA (peptidylprolyl isomerase A): involved in, IEA; ISS
- PRDX5 (peroxiredoxin 5): involved in, IBA; IEA
- SOD2 (superoxide dismutase 2): involved in, IEA; ISS

Genes annotated directly: involved in, IEA (56):
- ABL1 (ABL proto-oncogene 1, non-receptor tyrosine kinase)
- ABL2 (ABL proto-oncogene 2, non-receptor tyrosine kinase)
- AIF1 (allograft inflammatory factor 1)
- ARNT (aryl hydrocarbon receptor nuclear translocator)
- ATF2 (activating transcription factor 2)
- ATF4 (activating transcription factor 4)
- ATP13A2 (ATPase cation transporting 13A2)
- BRF2 (BRF2 RNA polymerase III transcription initiation factor subunit)
- CD36 (CD36 molecule)
- CUL1 (cullin 1)
- CUL3 (cullin 3)
- DHRS2 (dehydrogenase/reductase 2)
- EDNRA (endothelin receptor type A)
- EIF2S1 (eukaryotic translation initiation factor 2 subunit alpha)
- ERMP1 (endoplasmic reticulum metallopeptidase 1)
- ETV5 (ETS variant transcription factor 5)
- F6ZGT2
- FBXO31 (F-box protein 31)
- FOXO3 (forkhead box O3)
- G6PD (glucose-6-phosphate dehydrogenase)
- HIF1A (hypoxia inducible factor 1 subunit alpha)
- HTRA2 (HtrA serine peptidase 2)
- KEAP1 (kelch like ECH associated protein 1)
- LOC697008 (pyrroline-5-carboxylate reductase 2 pseudogene)
- LONP1 (lon peptidase 1, mitochondrial)
- LRRK2 (leucine rich repeat kinase 2)
- MAPK8 (mitogen-activated protein kinase 8)
- MT3 (metallothionein 3)
- NQO1 (NAD(P)H quinone dehydrogenase 1)
- PARK7 (Parkinsonism associated deglycase)
- PINK1 (PTEN induced kinase 1)
- PNPT1 (polyribonucleotide nucleotidyltransferase 1)
- PRDX3 (peroxiredoxin 3)
- PRKAA1 (protein kinase AMP-activated catalytic subunit alpha 1)
- PRKAA2 (protein kinase AMP-activated catalytic subunit alpha 2)
- PRKD1 (protein kinase D1)
- PRR5L (proline rich 5 like)
- PYCR1 (pyrroline-5-carboxylate reductase 1)
- PYCR2 (pyrroline-5-carboxylate reductase 2)
- PYROXD1 (pyridine nucleotide-disulphide oxidoreductase domain 1)
- RAD52 (RAD52 homolog, DNA repair protein)
- RBX1 (ring-box 1)
- SESN2 (sestrin 2)
- SETX (senataxin)
- SIRT2 (sirtuin 2)
- SLC25A24 (solute carrier family 25 member 24)
- SLC4A11 (solute carrier family 4 member 11)
- SNCA (synuclein alpha)
- STK24 (serine/threonine kinase 24)
- STK25 (serine/threonine kinase 25)
- STK26 (serine/threonine kinase 26)
- STX2 (syntaxin 2)
- TMEM161A (transmembrane protein 161A)
- VKORC1L1 (vitamin K epoxide reductase complex subunit 1 like 1)
- VRK2 (VRK serine/threonine kinase 2)
- ZC3H12A (zinc finger CCCH-type containing 12A)

Genes annotated directly: involved in, IBA (11):
FANCC, GPX2, GPX3, GPX4, GPX5, GPX6, GPX7, GPX8, GSR, SRXN1, TXNRD3

Further genes annotated to more specific terms (64):
A0A5F8AKU6, ADPRS, ANKZF1, APOA4, ATM, CAT, CCS, CRYGD, CYGB, CYP1B1, DAPK1, ECT2, EDN1, ERCC6L2, FABP1, FER, FOS, FXN, GPR37, GPR37L1, HDAC6, IL6, MAP2K4, MAP3K5, MAPK13,
MAPK7, MAPK9, MB, MGST1, MMP3, NET1, NOS3, OGG1, PDCD10, PDK2, PEX10, PEX12, PEX13, PEX14, PEX2, PEX5, PJVK, PLA2R1, PLEKHA1, PPEF2, PPIF, PRDX1, PRDX2, PRKCD, PTPRK,
RELA, RIPK1, RPS3, SIRT1, SOD1, SOD3, SRC, TET1, TNFAIP3, TP53, TRPA1, TRPM2, UCP1, WNT16

GO term: cellular response to oxidative stress
Any process that results in a change in state or activity of a cell (in terms of movement, secretion, enzyme production, gene expression, etc.) as a result of oxidative stress, a state often resulting from exposure to high levels of reactive oxygen species, e.g. superoxide anions, hydrogen peroxide (H2O2), and hydroxyl radicals.
Identifier: GO:0034599
Parent terms: is a response to oxidative stress; is a cellular response to chemical stress
Child terms with annotated genes: cellular response to reactive oxygen species (71); cellular response to hydroperoxide (5); oxidative stress-induced premature senescence (3)
